microRNA set: NONMMUG021521
Species: Mus musculus
Database: miEAA, NPInter mature

microRNAs (5):
mmu-miR-330-5p, mmu-miR-129-2-3p, mmu-miR-7670-3p, mmu-miR-204-5p, mmu-miR-211-5p
